TORC2 complex binding
Canis lupus familiaris, Gene Ontology annotations

Binding to a TORC2 complex.

Identifier: GO:1904841
Synonyms: rapamycin and nutrient-insensitive TOR complex binding; TOR complex 2 binding; TORC 2 complex binding; TORC2 binding
Parent terms: is a protein-containing complex binding
Aspect: molecular function
Evidence codes: IEA electronic annotation; ISS sequence or structural similarity

Genes annotated directly (1):
- LOC106558887 (60S ribosomal protein L23a): enables, ISS; IEA
